Organism: Homo sapiens
Source: Harmonizome dataset Pathway Commons Protein-Protein Interactions
Set type: interacting protein
Association: protein-protein associations from low-throughput or high-throughput protein-protein interaction data
Measurement: association by data aggregation

Genes (11):
APP, TNIK, MLXIP, IKBKE, PINX1, UBC, MAX, MYLIP, E2F1, MYC, TAF1

Set: CNPY2
canopy FGF signaling regulator 2.  (NCBI Entrez Gene Database, 10330)
Link: http://www.ncbi.nlm.nih.gov/gene/10330
